microRNA set: PAQR8
Species: Homo sapiens
Database: miEAA, NPInter mature

microRNAs (29):
hsa-miR-3184-5p, hsa-miR-515-3p, hsa-miR-612, hsa-miR-31-3p, hsa-miR-590-3p, hsa-miR-519e-3p, hsa-miR-556-3p, hsa-miR-550a-3p, hsa-miR-331-3p, hsa-miR-3136-5p, hsa-miR-455-3p, hsa-miR-126-3p, hsa-miR-376a-3p, hsa-miR-1229-3p, hsa-miR-376b-3p, hsa-miR-335-3p, hsa-miR-4279, hsa-miR-1265, hsa-miR-1285-3p, hsa-miR-217-5p, hsa-miR-15a-3p, hsa-miR-548m, hsa-miR-423-3p, hsa-miR-326, hsa-miR-20a-3p,
hsa-miR-924, hsa-miR-545-3p, hsa-miR-200c-3p, hsa-miR-532-3p
